# tight junction

Organism: Sus scrofa
Source: Gene Ontology annotations
Aspect: cellular component
Evidence codes: IBA biological aspect of ancestor; IEA electronic annotation; ISS sequence or structural similarity

A cell-cell junction that seals cells together in an epithelium in a way that prevents even small molecules from leaking from one side of the sheet to the other.

Genes annotated directly (4):
- JAM2 (junctional adhesion molecule 2): is active in, IBA
- CLDN17 (claudin 17): located in, ISS; IEA
- MAGI3 (membrane associated guanylate kinase, WW and PDZ domain containing 3): is active in, IEA
- CRB3 (crumbs cell polarity complex component 3): is active in, IEA

Genes annotated directly: located in, IEA (16):
- ACTB (actin beta)
- CLDN1 (claudin 1)
- CLDN11 (claudin 11)
- CLDN16 (claudin 16)
- CLDN25 (claudin 25)
- EPHA2 (EPH receptor A2)
- F11R (F11 receptor)
- GJA1 (gap junction protein alpha 1)
- ILDR1 (immunoglobulin like domain containing receptor 1)
- JAM3 (junctional adhesion molecule 3)
- LSR (lipolysis stimulated lipoprotein receptor)
- LUZP1 (leucine zipper protein 1)
- MAP3K1 (mitogen-activated protein kinase kinase kinase 1)
- PATJ (PATJ crumbs cell polarity complex component)
- WWTR1 (WW domain containing transcription regulator 1)
- YAP1 (Yes1 associated transcriptional regulator)

Further genes annotated to more specific terms (101):
- A0A287B9M0
- A0A5G2QLA5
- A0A5G2QTZ8
- A0A5G2QVP8
- A0A5G2QWZ7
- A0A5G2RAP4
- A0A8W4FD93
- A0A8W4FG12
- A0A8W4FKP1
- AMOT (angiomotin)
- AMOTL1 (angiomotin like 1)
- AMOTL2 (angiomotin like 2)
- ANK3 (ankyrin 3)
- AOC1 (amine oxidase copper containing 1)
- APC (APC regulator of WNT signaling pathway)
- ARHGAP17 (Rho GTPase activating protein 17)
- ARHGEF2 (Rho/Rac guanine nucleotide exchange factor 2)
- ASH1L (ASH1 like histone lysine methyltransferase)
- C1QTNF5 (C1q and TNF related 5)
- CCDC85C (coiled-coil domain containing 85C)
- CCND1 (cyclin D1)
- CDH5 (cadherin 5)
- CDK4 (cyclin dependent kinase 4)
- CGN (cingulin)
- CGNL1 (cingulin like 1)
- CLDN10 (claudin 10)
- CLDN14 (claudin 14)
- CLDN15 (claudin 15)
- CLDN18 (claudin 18)
- CLDN19 (claudin 19)
- CLDN2 (claudin 2)
- CLDN20 (claudin 20)
- CLDN22 (claudin 22)
- CLDN23 (claudin 23)
- CLDN4 (claudin 4)
- CLDN5 (claudin 5)
- CLDN6 (claudin 6)
- CLDN7 (claudin 7)
- CLDN8 (claudin 8)
- CLDN9 (claudin 9)
- CLMP (CXADR like membrane protein)
- CTNNB1 (catenin beta 1)
- CXADR (CXADR Ig-like cell adhesion molecule)
- CYTH1 (cytohesin 1)
- CYTH3 (cytohesin 3)
- ECT2 (epithelial cell transforming 2)
- EPCAM (epithelial cell adhesion molecule)
- EPPK1 (epiplakin 1)
- ESAM (endothelial cell adhesion molecule)
- FRMD4A (FERM domain containing 4A)
- FRMD4B (FERM domain containing 4B)
- FRMPD2 (FERM and PDZ domain containing 2)
- I3LDL2
- IGSF5 (immunoglobulin superfamily member 5)
- ILDR2 (immunoglobulin like domain containing receptor 2)
- JAML (junction adhesion molecule like)
- LIN7A (lin-7 homolog A, crumbs cell polarity complex component)
- LIN7B (lin-7 homolog B, crumbs cell polarity complex component)
- LIN7C (lin-7 homolog C, crumbs cell polarity complex component)
- MAGI1 (membrane associated guanylate kinase, WW and PDZ domain containing 1)
- MARVELD2 (MARVEL domain containing 2)
- MARVELD3 (MARVEL domain containing 3)
- MICALL2 (MICAL like 2)
- MPDZ (multiple PDZ domain crumbs cell polarity complex component)
- MPP7 (MAGUK p55 scaffold protein 7)
- NPHP1 (nephrocystin 1)
- OCEL1 (occludin/ELL domain containing 1)
- OCLN (occludin)
- PALS1 (protein associated with LIN7 1, MAGUK p55 family member)
- PARD3 (par-3 family cell polarity regulator)
- PARD3B (par-3 family cell polarity regulator beta)
- PARD6A (par-6 family cell polarity regulator alpha)
- PARD6B (par-6 family cell polarity regulator beta)
- PARD6G (par-6 family cell polarity regulator gamma)
- PDCD6IP (programmed cell death 6 interacting protein)
- POF1B (POF1B actin binding protein)
- POPDC1 (popeye domain cAMP effector 1)
- POPDC2 (popeye domain cAMP effector 2)
- POPDC3 (popeye domain cAMP effector 3)
- RAB13 (RAB13, member RAS oncogene family)
- RAP2B (RAP2B, member of RAS oncogene family)
- RAP2C (RAP2C, member of RAS oncogene family)
- RAPGEF2 (Rap guanine nucleotide exchange factor 2)
- RIGI (RNA sensor RIG-I)
- RPGRIP1L (RPGRIP1 like)
- SH3BP1 (SH3 domain binding protein 1)
- SIPA1L3 (signal induced proliferation associated 1 like 3)
- SYMPK (symplekin scaffold protein)
- TACSTD2 (tumor associated calcium signal transducer 2)
- TBCD (tubulin folding cofactor D)
- TGFBR1 (transforming growth factor beta receptor 1)
- TJP1 (tight junction protein 1)
- TJP2 (tight junction protein 2)
- TJP3 (tight junction protein 3)
- TRAF4 (TNF receptor associated factor 4)
- UBN1 (ubinuclein 1)
- USP53 (ubiquitin specific peptidase 53)
- VAPA (VAMP associated protein A)
- VASP (vasodilator stimulated phosphoprotein)
- WNK3 (WNK lysine deficient protein kinase 3)
- WNK4 (WNK lysine deficient protein kinase 4)

Identifier: GO:0070160
Synonyms: occluding cell junction; occluding junction
Parent terms: is a cell-cell junction
Child terms with annotated genes: bicellular tight junction (114); tricellular tight junction (3)
